# HP_ABNORMAL_GERM_CELL_MORPHOLOGY

Organism: Homo sapiens
Source: MSigDB 2026.2.Hs, Human Phenotype Ontology

Abnormal germ cell morphology. Any structural anomaly of a reproductive cell. [https://orcid.org/0000-0002-0736-9199]

Members (77):
- ACR (acrosin)
- ACTL7A (actin like 7A)
- ACTL9 (actin like 9)
- AK7 (adenylate kinase 7)
- AK9 (adenylate kinase 9)
- AKAP3 (A-kinase anchoring protein 3)
- ARMC2 (armadillo repeat containing 2)
- AURKC (aurora kinase C)
- BRDT (bromodomain testis associated)
- BRWD1 (bromodomain and WD repeat domain containing 1)
- CATIP (ciliogenesis associated TTC17 interacting protein)
- CATSPER2 (cation channel sperm associated 2)
- CATSPERT (catsper channel auxiliary subunit tau)
- CCDC146 (coiled-coil domain containing 146)
- CCDC34 (coiled-coil domain containing 34)
- CCDC62 (coiled-coil domain containing 62)
- CCIN (calicin)
- CDC14A (cell division cycle 14A)
- CEP112 (centrosomal protein 112)
- CFAP206 (cilia and flagella associated protein 206)
- CFAP251 (cilia and flagella associated protein 251)
- CFAP43 (cilia and flagella associated protein 43)
- CFAP44 (cilia and flagella associated protein 44)
- CFAP47 (cilia and flagella associated protein 47)
- CFAP54 (cilia and flagella associated protein 54)
- CFAP57 (cilia and flagella associated protein 57)
- CFAP58 (cilia and flagella associated protein 58)
- CFAP61 (cilia and flagella associated protein 61)
- CFAP65 (cilia and flagella associated protein 65)
- CFAP69 (cilia and flagella associated protein 69)
- CFAP70 (cilia and flagella associated protein 70)
- CFAP74 (cilia and flagella associated protein 74)
- CFAP91 (cilia and flagella associated protein 91)
- CT55 (cancer/testis antigen 55)
- CYLC1 (cylicin 1)
- DNAH1 (dynein axonemal heavy chain 1)
- DNAH10 (dynein axonemal heavy chain 10)
- DNAH12 (dynein axonemal heavy chain 12)
- DNAH17 (dynein axonemal heavy chain 17)
- DNAH2 (dynein axonemal heavy chain 2)
- DNAH7 (dynein axonemal heavy chain 7)
- DNAH8 (dynein axonemal heavy chain 8)
- DNALI1 (dynein axonemal light intermediate chain 1)
- DNHD1 (dynein heavy chain domain 1)
- DPY19L2 (dpy-19 like 2)
- DRC1 (dynein regulatory complex subunit 1)
- DZIP1 (DAZ interacting zinc finger protein 1)
- FBXO43 (F-box protein 43)
- FKBP6 (FKBP prolyl isomerase family member 6 (inactive))
- FSHB (follicle stimulating hormone subunit beta)
- FSIP2 (fibrous sheath interacting protein 2)
- GBA2 (glucosylceramidase beta 2)
- GGN (gametogenetin)
- IFT74 (intraflagellar transport 74)
- IQCN (IQ motif containing N)
- KCNU1 (potassium calcium-activated channel subfamily U member 1)
- KLHL10 (kelch like family member 10)
- LRRC23 (leucine rich repeat containing 23)
- NANOS1 (nanos C2HC-type zinc finger 1)
- NUP210L (nucleoporin 210 like)
- PMFBP1 (polyamine modulated factor 1 binding protein 1)
- PPP2R3C (protein phosphatase 2 regulatory subunit B''gamma)
- QRICH2 (glutamine rich 2)
- SEPTIN12 (septin 12)
- SPACA1 (sperm acrosome associated 1)
- SPATA16 (spermatogenesis associated 16)
- SPEF2 (sperm flagellar and cilia associated 2)
- SSX1 (SSX family member 1)
- STK33 (serine/threonine kinase 33)
- STRC (stereocilin)
- SUN5 (Sad1 and UNC84 domain containing 5)
- TEKT3 (tektin 3)
- TSGA10 (testis specific 10)
- TTC29 (tetratricopeptide repeat domain 29)
- USP26 (ubiquitin specific peptidase 26)
- WDR19 (WD repeat domain 19)
- ZPBP (zona pellucida binding protein)

Exact source: HP:0012862
